microRNA set: GO0005096 gtpase activator activity
Species: Homo sapiens
Database: miEAA, miRWalk GO mature

microRNAs (97):
- hsa-let-7a-5p
- hsa-let-7b-5p
- hsa-let-7c-5p
- hsa-let-7e-5p
- hsa-let-7f-5p
- hsa-miR-1-3p
- hsa-miR-100-5p
- hsa-miR-101-3p
- hsa-miR-103a-3p
- hsa-miR-106a-5p
- hsa-miR-10a-5p
- hsa-miR-10b-5p
- hsa-miR-122-5p
- hsa-miR-1225-3p
- hsa-miR-124-3p
- hsa-miR-125a-5p
- hsa-miR-125b-5p
- hsa-miR-126-3p
- hsa-miR-128-3p
- hsa-miR-1301-3p
- hsa-miR-130b-3p
- hsa-miR-132-3p
- hsa-miR-133a-3p
- hsa-miR-138-5p
- hsa-miR-141-3p
- hsa-miR-142-3p
- hsa-miR-146a-5p
- hsa-miR-149-5p
- hsa-miR-151a-5p
- hsa-miR-155-5p
- hsa-miR-16-5p
- hsa-miR-17-5p
- hsa-miR-181a-5p
- hsa-miR-181b-5p
- hsa-miR-183-5p
- hsa-miR-186-5p
- hsa-miR-18a-5p
- hsa-miR-1914-5p
- hsa-miR-192-5p
- hsa-miR-193b-3p
- hsa-miR-196a-5p
- hsa-miR-197-3p
- hsa-miR-19b-3p
- hsa-miR-200a-3p
- hsa-miR-200b-3p
- hsa-miR-200c-3p
- hsa-miR-205-5p
- hsa-miR-20a-3p
- hsa-miR-20a-5p
- hsa-miR-21-5p
- hsa-miR-214-3p
- hsa-miR-215-5p
- hsa-miR-218-5p
- hsa-miR-22-3p
- hsa-miR-221-3p
- hsa-miR-222-3p
- hsa-miR-24-3p
- hsa-miR-25-3p
- hsa-miR-26a-5p
- hsa-miR-26b-5p
- hsa-miR-27a-3p
- hsa-miR-296-3p
- hsa-miR-30a-5p
- hsa-miR-30c-5p
- hsa-miR-30d-5p
- hsa-miR-32-5p
- hsa-miR-320a-3p
- hsa-miR-320c
- hsa-miR-324-3p
- hsa-miR-331-3p
- hsa-miR-335-5p
- hsa-miR-340-5p
- hsa-miR-34a-5p
- hsa-miR-361-3p
- hsa-miR-361-5p
- hsa-miR-373-3p
- hsa-miR-375-3p
- hsa-miR-378a-3p
- hsa-miR-423-3p
- hsa-miR-423-5p
- hsa-miR-429
- hsa-miR-484
- hsa-miR-500a-3p
- hsa-miR-504-5p
- hsa-miR-615-3p
- hsa-miR-652-3p
- hsa-miR-744-5p
- hsa-miR-769-3p
- hsa-miR-877-3p
- hsa-miR-877-5p
- hsa-miR-9-5p
- hsa-miR-92a-3p
- hsa-miR-92b-3p
- hsa-miR-93-3p
- hsa-miR-93-5p
- hsa-miR-96-5p
- hsa-miR-98-5p
